neonatal period electroclinical syndrome
Xenopus laevis, Alliance of Genome Resources disease annotations

An electroclinical syndrome with onset in the neonatal period less than 44 weeks of gestational age.

Identifier: DOID:0050702
Parent terms: is a electroclinical syndrome
Child terms with annotated genes: early infantile epileptic encephalopathy (149); benign neonatal seizures (4); early myoclonic encephalopathy (2)
Evidence codes: IEA electronic annotation

Associated genes (1):
- fars2.L (phenylalanyl-tRNA synthetase 2, mitochondrial L homeolog): implicated via orthology, IEA based on FARS2 (Hsa)

Further genes annotated to more specific terms (153):
aars1.L, adam22.L, adam22.S, ap3b2.L, ap3b2.S, arhgef9.L, arhgef9.S, arv1.L, arv1.S, arx.L, arx.S, atp1a2.L, atp1a2.S, cacna1a.L, cacna1a.S, cacna1e.L, cacna1e.S, cad.L, cad.S, cdk19.L, cdk19.S, cdkl5.L, cdkl5.S, cplx1.L, cplx1.S,
cux2.L, cux2.S, cyfip2.S, dalrd3.L, dennd5a.L, dennd5a.S, dmxl2.L, dmxl2.S, dnm1.L, dnm1.S, dock7.L, dock7.S, eef1a2.L, eef1a2.S, fgf12.L, fgf12.S, fgf13.L, fgf13.S, frrs1l.L, gabbr2.S, gabra1.L, gabra1.S, gabra2.L, gabra2.S, gabra5.L,
gabra5.S, gabrb1.L, gabrb1.S, gabrb3.L, gabrb3.S, gabrg2.L, gabrg2.S, gad1.2.L, gad1.2.S, gad1.L, gad1.S, gls.L, gls.S, gnao1.L, gnao1.S, got2.L, got2.S, grin2b.L, grin2d.L, grin2d.S, guf1.L, hcn1.L, hcn1.S, hnrnpu.L, hnrnpu.S,
itpa.L, itpa.S, kcna2.L, kcna2.S, kcnb1.L, kcnb1.S, kcnq3.L, kcnq3.S, kcnt1.L, kcnt1.S, kcnt2.L, kcnt2.S, mdh1.L, mdh1.S, mdh2.L, mdh2.S, necap1.L, necap1.S, neurod2.L, neurod2.S, ntrk2.L, ntrk2.S, pacs2.L, pacs2.S, pars2.L,
phactr1.L, phactr1.S, piga.L, pigb.L, pigb.S, pigp.L, pigq.L, pigq.S, plcb1.L, plcb1.S, pnkp.S, rhobtb2.L, rhobtb2.S, rnf13.L, rnf13.S, scn1a.L, scn1a.S, scn1b.L, scn1b.S, scn2a.L, scn3a.L, scn3a.S, slc12a5.L, slc12a5.S, slc13a5.L,
slc13a5.S, slc1a2.L, slc1a2.S, slc25a12.L, slc25a22.L, slc25a22.S, smc1a.L, smc1a.S, sptan1.L, sptan1.S, st3gal3.S, stxbp1.L, stxbp1.S, synj1.L, synj1.S, tbc1d24.2.L, tbc1d24.2.S, tbc1d24.L, trak1.L, trak1.S, uba5.S, ugdh.L, ugdh.S, ugdhl.L, ugp2.L,
ugp2.S, ywhag.L, ywhag.S
